# hyperargininemia

Organism: Homo sapiens
Source: Harmonizome dataset DISEASES Text-mining Gene-Disease Association Evidence Scores
Set type: disease
Association: gene-disease associations from automated text-mining of biomedical literature
Measurement: association by text-mining

An urea cycle disorder that involves arginase deficiency resulting in elevated levels of plasma arginine. (Human Disease Ontology, DOID_9278)

Genes (20):
ARG1 ASL NACC1 NAGS OTC ACADVL ACADS NT5E ASS1 GPX5 GPX4 GPX1 BCHE ACHE CAT MMD RPS6KB1 DNAH8 GBA1 SOD2
